# regulation of invasive growth in response to glucose limitation

Organism: Saccharomyces cerevisiae S288C
Source: Gene Ontology annotations
Aspect: biological process
Evidence codes: IMP mutant phenotype

Any process that modulates the frequency, rate or extent of invasive growth in response to glucose limitation.

Genes annotated directly (4):
- GAL83 (Gal83p): involved in, IMP PMID:12556493
- SDS3 (Sds3p): involved in, IMP PMID:18202364
- SNF1 (AMP-activated serine/threonine-protein kinase catalytic subunit SNF1): involved in, IMP PMID:12556493
- SNF4 (AMP-activated serine/threonine-protein kinase regulatory subunit SNF4): involved in, IMP PMID:12556493

Complexes and other annotated entities (1):
- Snf1 protein kinase complex variant GAL83: involved in, IMP PMID:12556493

Further genes annotated to more specific terms (17):
- DIG1 (Dig1p)
- DIG2 (Dig2p)
- FLO8 (pseudo)
- GAL11 (Gal11p)
- MSN1 (Msn1p)
- MSS11 (Mss11p)
- NRG1 (transcriptional regulator NRG1)
- NRG2 (Nrg2p)
- PHO23 (Pho23p)
- RME1 (Rme1p)
- RXT2 (Rxt2p)
- SAP30 (Sap30p)
- SFL1 (Sfl1p)
- SIP4 (Sip4p)
- SNF2 (SWI/SNF catalytic subunit SNF2)
- SNF5 (Snf5p)
- YTA7 (chromatin segregase YTA7)

Identifier: GO:2000217
Parent terms: is a regulation of growth of unicellular organism as a thread of attached cells
Regulates: regulates invasive growth in response to glucose limitation
Child terms with annotated genes: negative regulation of invasive growth in response to glucose limitation (6); positive regulation of invasive growth in response to glucose limitation (11)
